Organism: Homo sapiens
Source: Enrichr library Orphanet Augmented 2021
Set type: genes associated with a disease
Resource: http://www.orphadata.org/

Genes (102):
ZNF280D, CPLANE1, INTS6, STAM2, TMEM106B, EEA1, ARIH1, RC3H2, HAPSTR1, AFF4, TBCK, ZNF268, BMPR1A, SBF2, DMXL1, USP33, MKLN1, DENND4C, PPP1R12A, BRWD1, CEP350, ZNF638, MINDY2, AP000769, ZNF148,
SLMAP, FBXL4, HIPK3, DDX6, TMTC3, PUS7L, TRPM7, UBR3, CHD9, ARFGEF1, TAOK1, DLG1, MYO9A, SLC30A9, ASH1L, ZC3H14, USP34, MAN1A2, GOLGB1, USP9X, ARHGAP5, ERBIN, NF1, SENP6, AKAP9,
SLC35F5, CCDC186, MIB1, FER, RO60, PCM1, HECTD1, PHIP, TASOR, STRN3, ZC3H11A, TOR1AIP2, HERC4, MED13, KANSL1L, SMAD2, CACUL1, LNPK, PTEN, PRDM5, PCNX4, ZYG11B, LIN7C, PIK3C2A, INTU,
ROCK2, ZNF292, REV3L, RANBP2, GOLM2, ARHGAP12, ZNF518A, ANKIB1, ZNF252P, SKIC3, MON2, CLOCK, NHLRC2, UBR1, PDZD8, ZNF451, RALGAPA1, BLTP1, PHF3, TRIP11, ZMYM2, SNX13, TBL1XR1, ZNF644, RPAP2,
PDE5A, RUFY2

Gene list: Juvenile polyposis of infancy ORPHA:79076
